# GLMP (glycosylated lysosomal membrane protein)

Organism: Homo sapiens
Source: ChEA3 tissue library, innate immunity
Content: genes co-expressed with the factor in samples of this tissue

Co-expressed genes (300):
FCGRT MPP1 LGMN HEXA ABHD12 DNASE2 GRN NPC2 TSPAN4 SIRT2 TMEM51 NTAN1 CLN6 PLD3 PGAP3 FTL GNPTG SCAMP2 ECM1 CRYL1 HS1BP3 SLC2A8 GHDC CTSB CD68
STAB1 CAPZB GAA SORBS3 GPX1 NPL FUCA2 TPD52L2 BLVRB BRI3 MCOLN1 LILRB5 CRYBB1 PLEKHM2 IFI30 HEBP1 PLA2G15 RAB5C GBA1 VKORC1 C5AR1 DNASE1L1 VPS18 CHST13 TBXAS1
ABHD17A APMAP EEPD1 NEU1 PEPD FUCA1 RENBP TMEM37 ATP6V0D1 TESK1 PSAP PLEKHO2 TNFSF12 TPCN1 RNASE1 CTSA TPBGL ARMC9 AMDHD2 CTSD C11orf68 PHAF1 USF2 STK40 EMC10
CTSZ HPS1 FAM151A ADAP2 HSD17B14 LY86 STARD3 SLC8B1 SPNS1 EMILIN2 CD63 HOMER3 COL23A1 RAB3IL1 TNFRSF14 GNPDA1 TPRA1 GET3 IFFO1 LYSET PIGT LAMP1 FAM20C DPP7 HS3ST1
SEMA6B SLC36A1 BAX ENG NAGLU GGA1 TMEM86A BCAP31 SELENOP IRAK1 SLC10A3 ITGB5 MAPK13 TRIM47 SCAMP4 RP3-369A17.2 MYO7A STAC3 RAB1B C1QC PWWP2B C1QA AP2S1 SLC67A1 FAH
NCF4 SNX24 HPS6 PGAP6 ATP6V0E1 RAB7B ULK3 MUL1 TRAPPC1 CIROZ ARSA RNPEPL1 ARRB2 FOLR2 MRO RNF130 TFEB CAPNS1 LMTK1 SLC38A7 METRNL MAN2B1 VAMP8 ADI1 CNRIP1
PPP1R37 ZNF438 UAP1L1 MYO9B CORO7 DRAM2 RGS10 TNFSF12-TNFSF13 MEGF6 ATOSB VEGFB PIK3R5 SLC66A1 MAFB CD180 TNFRSF1A LMF2 CMKLR1 SGSH ASRGL1 CLCN7 ABI3 COMT ABHD16B HDAC11
SERPINB6 STX4 COMMD5 MGAT1 GAS2L1 DUSP23 CARD19 RAB32 NUCB1 LYPLA2 KCNQ1 TMEM150A PRSS36 AKR1A1 DOLK RNASET2 KREMEN2 SLC7A8 SUMO3 C8orf58 ABCD1 CLTA SLC68A1 RFNG ITM2B
ATP6V1F BTBD6 IRF5 IL18BP FAM78A GSTO1 MGST3 P2RY11 RILP HEXB PARVB NQO2 AP1B1 ABTB1 WDR91 LY96 TOLLIP TMEM9B GAS7 CCDC28A HM13 LILRA6 PI4K2A GABARAP PPP4C
PITHD1 ARHGAP4 AGAP3 PLEKHM1 COMMD7 TMED9 CDIPT EPHX1 ZNF703 SHB SLC37A4 MFSD1 UBTD1 CTDSP1 RALY SFXN3 GPAA1 TOM1 ARPC4 PRNP HAVCR2 RIN3 TRPM2 FMO4 APH1A
CALHM2 ARL8A TM2D2 RHBDD3 PLOD3 TDP2 CTSF LZTS2 AP5Z1 RHOG IER5L EVA1B SLC66A2 GSDMA CPTP RTL5 MKNK1 YIF1B ACP5 MPDU1 TPRG1L NAA60 ADORA3 HPCAL1 TPP1
RP11-178C3.1 CD163L1 CLN8 TYROBP LACC1 BLOC1S2 ANKH KRT36 RNASEK SIGLEC9 TCN2 C6orf47 CLIC1 DBNDD2 PBDC1 TMEM250 RAB35 SGMS1 ADAP1 CORO1B NINJ1 OTOA TWF2 PRXL2B RNF135
